GO term: cytoplasmic side of apical plasma membrane
Species: Sus scrofa
Database: Gene Ontology annotations
Description: The leaflet of the apical region of the plasma membrane that faces the cytoplasm, including any protein embedded in, attached to, or peripherally associated with it.
Identifier: GO:0098592
Parent terms: is a cytoplasmic side of plasma membrane; part of apical plasma membrane
Aspect: cellular component
Evidence codes: IBA biological aspect of ancestor; IEA electronic annotation

Genes annotated directly (1):
- C2CD2L (C2CD2 like): colocalizes with, IBA; IEA
